Transcription factor: Sox2 (SRY (sex determining region Y)-box 2)
Species: Mus musculus
Database: TransmiR v3, ChIP-seq

Level 1: binding at a predicted promoter (270):
mmu-mir-3074-1, mmu-mir-1956, mmu-mir-6982, mmu-mir-125b-2, mmu-mir-7214, mmu-mir-7220, mmu-mir-28a, mmu-mir-5046, mmu-mir-1195, mmu-mir-3063, mmu-mir-6932, mmu-mir-496b, mmu-mir-344d-2, mmu-mir-721, mmu-mir-7212, mmu-mir-6916, mmu-mir-713, mmu-mir-1187, mmu-mir-12185, mmu-mir-1970c, mmu-mir-7687, mmu-mir-99a, mmu-mir-192, mmu-mir-196a-1, mmu-mir-344-2,
mmu-mir-141, mmu-mir-1942, mmu-mir-129-1, mmu-mir-7227, mmu-mir-124-3, mmu-mir-135a-1, mmu-mir-5101, mmu-mir-219a-1, mmu-mir-670, mmu-mir-6955, mmu-mir-8116, mmu-mir-6380, mmu-mir-8107, mmu-mir-12192, mmu-mir-8100, mmu-mir-12197, mmu-mir-7088, mmu-mir-6539, mmu-mir-7060, mmu-mir-6383, mmu-mir-103-1, mmu-mir-592, mmu-mir-6927, mmu-mir-3059, mmu-mir-1948,
mmu-mir-363, mmu-mir-129-2, mmu-mir-378c, mmu-mir-12196, mmu-mir-5627, mmu-mir-1934, mmu-mir-9718, mmu-mir-7239, mmu-mir-1970b, mmu-mir-8120, mmu-mir-292b, mmu-mir-16-1, mmu-mir-7235, mmu-mir-1962, mmu-mir-1952, mmu-mir-183, mmu-mir-8105, mmu-mir-5135, mmu-mir-344f, mmu-mir-6377, mmu-mir-18b, mmu-mir-7656, mmu-mir-378d, mmu-mir-138-2, mmu-mir-675,
mmu-mir-5108, mmu-mir-106a, mmu-mir-7655, mmu-mir-6362, mmu-mir-6391, mmu-mir-6969, mmu-mir-6386, mmu-mir-1901, mmu-mir-759, mmu-mir-551b, mmu-mir-6376, mmu-mir-12188, mmu-mir-6420, mmu-mir-12202, mmu-mir-7685, mmu-mir-6392, mmu-mir-5098, mmu-mir-12194, mmu-mir-28b, mmu-mir-7004, mmu-mir-5624, mmu-mir-128-2, mmu-mir-6991, mmu-mir-6339, mmu-mir-7229,
mmu-mir-2861, mmu-mir-12187, mmu-mir-504, mmu-mir-200a, mmu-mir-762, mmu-mir-718, mmu-mir-6337, mmu-mir-101c, mmu-mir-5710, mmu-mir-8091, mmu-mir-9768, mmu-mir-5128, mmu-mir-3079, mmu-mir-705, mmu-mir-12206, mmu-mir-12184, mmu-mir-12181, mmu-mir-3087, mmu-mir-96, mmu-mir-6390, mmu-mir-574, mmu-mir-339, mmu-mir-8109, mmu-mir-5124a, mmu-mir-5615-1,
mmu-mir-199a-1, mmu-mir-7086, mmu-mir-6365, mmu-mir-6416, mmu-mir-1a-2, mmu-mir-7011, mmu-mir-7234, mmu-mir-7091, mmu-mir-12200, mmu-mir-6977, mmu-mir-7218, mmu-mir-194-2, mmu-mir-6546, mmu-mir-7666, mmu-mir-5620, mmu-mir-483, mmu-mir-7035, mmu-mir-365-1, mmu-mir-7217, mmu-mir-12191, mmu-mir-1907, mmu-mir-708, mmu-mir-200c, mmu-mir-3074-2, mmu-mir-6769b,
mmu-mir-1943, mmu-mir-6537, mmu-mir-7093, mmu-mir-3099, mmu-mir-6929, mmu-mir-682, mmu-mir-1945, mmu-mir-455, mmu-mir-6957, mmu-mir-12180, mmu-mir-8115, mmu-mir-3089, mmu-mir-1905, mmu-mir-429, mmu-mir-6413, mmu-mir-5103, mmu-mir-3101, mmu-mir-346, mmu-mir-7211, mmu-mir-6353, mmu-mir-1932, mmu-mir-344d-1, mmu-mir-20b, mmu-mir-92a-2, mmu-mir-133a-1,
mmu-mir-9b-2, mmu-mir-6236, mmu-mir-804, mmu-mir-6358, mmu-mir-6352, mmu-mir-19b-2, mmu-mir-182, mmu-mir-6989, mmu-mir-701, mmu-mir-6385, mmu-mir-3106, mmu-mir-5104b, mmu-mir-187, mmu-mir-7224, mmu-mir-6379, mmu-mir-12193, mmu-mir-8110, mmu-mir-15a, mmu-mir-12182, mmu-mir-1946b, mmu-mir-499, mmu-mir-3086, mmu-mir-7044, mmu-mir-204, mmu-let-7c-1,
mmu-mir-6372, mmu-mir-9b-1, mmu-mir-9b-3, mmu-mir-5126, mmu-mir-3960, mmu-mir-146b, mmu-mir-26b, mmu-mir-139, mmu-mir-6394, mmu-mir-7b, mmu-mir-7032, mmu-mir-5119, mmu-mir-1190, mmu-mir-6896, mmu-mir-130a, mmu-mir-5136, mmu-mir-7a-2, mmu-mir-1933, mmu-mir-7040, mmu-mir-3967, mmu-mir-3083b, mmu-mir-219c, mmu-mir-7085, mmu-mir-1936, mmu-mir-193b,
mmu-mir-124-2, mmu-mir-6926, mmu-mir-1928, mmu-mir-702, mmu-mir-1199, mmu-mir-5132, mmu-mir-692-2, mmu-mir-7678, mmu-mir-5112, mmu-mir-1247, mmu-mir-7668, mmu-mir-7657, mmu-mir-290b, mmu-mir-7074, mmu-mir-6940, mmu-mir-6919, mmu-mir-684-2, mmu-mir-7005, mmu-mir-6366, mmu-mir-135b, mmu-mir-5129, mmu-mir-12195, mmu-mir-7117, mmu-mir-1941, mmu-mir-7025,
mmu-mir-694, mmu-mir-135a-2, mmu-mir-3103, mmu-mir-6347, mmu-mir-9-3, mmu-mir-6335, mmu-mir-692-3, mmu-mir-200b, mmu-mir-6938, mmu-mir-6374, mmu-mir-695, mmu-mir-690, mmu-mir-181d, mmu-mir-342, mmu-mir-21b, mmu-mir-1970, mmu-mir-181c, mmu-let-7i, mmu-mir-326, mmu-mir-12201

Level 2: binding at a promoter supported by high-throughput data (368):
mmu-let-7a-1 mmu-let-7b mmu-let-7c-2 mmu-let-7d mmu-let-7f-1 mmu-let-7f-2 mmu-let-7g mmu-mir-101a mmu-mir-101b mmu-mir-103-2 mmu-mir-106b mmu-mir-107 mmu-mir-1191a mmu-mir-1192 mmu-mir-1198 mmu-mir-128-1 mmu-mir-1291 mmu-mir-1306 mmu-mir-130b mmu-mir-147 mmu-mir-148b mmu-mir-151 mmu-mir-15b mmu-mir-16-2 mmu-mir-17
mmu-mir-181a-1 mmu-mir-181b-1 mmu-mir-1839 mmu-mir-1843b mmu-mir-186 mmu-mir-1892 mmu-mir-1893 mmu-mir-1894 mmu-mir-1897 mmu-mir-1898 mmu-mir-18a mmu-mir-191 mmu-mir-1927 mmu-mir-1929 mmu-mir-1930 mmu-mir-1938 mmu-mir-1947 mmu-mir-1949 mmu-mir-1950 mmu-mir-1951 mmu-mir-1955 mmu-mir-1957a mmu-mir-1958 mmu-mir-1960 mmu-mir-1964
mmu-mir-1967 mmu-mir-1981 mmu-mir-1982 mmu-mir-1983 mmu-mir-199a-2 mmu-mir-19a mmu-mir-19b-1 mmu-mir-1b mmu-mir-205 mmu-mir-207 mmu-mir-20a mmu-mir-210 mmu-mir-211 mmu-mir-2139 mmu-mir-214 mmu-mir-219a-2 mmu-mir-21a mmu-mir-22 mmu-mir-23b mmu-mir-24-1 mmu-mir-25 mmu-mir-26a-2 mmu-mir-27b mmu-mir-290a mmu-mir-291a
mmu-mir-291b mmu-mir-292a mmu-mir-293 mmu-mir-294 mmu-mir-295 mmu-mir-301a mmu-mir-301b mmu-mir-302a mmu-mir-302b mmu-mir-302c mmu-mir-302d mmu-mir-3058 mmu-mir-3060 mmu-mir-3061 mmu-mir-3062 mmu-mir-3064 mmu-mir-3066 mmu-mir-3067 mmu-mir-3068 mmu-mir-3069 mmu-mir-3075 mmu-mir-3076 mmu-mir-3077 mmu-mir-3081 mmu-mir-3082
mmu-mir-3084-1 mmu-mir-3084-2 mmu-mir-3091 mmu-mir-3092 mmu-mir-3093 mmu-mir-3094 mmu-mir-3095 mmu-mir-3097 mmu-mir-3098 mmu-mir-30a mmu-mir-30c-1 mmu-mir-30c-2 mmu-mir-30d mmu-mir-30e mmu-mir-31 mmu-mir-3102 mmu-mir-3104 mmu-mir-3108 mmu-mir-3113 mmu-mir-32 mmu-mir-320 mmu-mir-324 mmu-mir-325 mmu-mir-33 mmu-mir-331
mmu-mir-340 mmu-mir-343 mmu-mir-345 mmu-mir-3473a mmu-mir-3473d mmu-mir-3473e mmu-mir-3473g mmu-mir-3474 mmu-mir-350 mmu-mir-3535 mmu-mir-3569 mmu-mir-3572 mmu-mir-361 mmu-mir-3618 mmu-mir-3620 mmu-mir-367 mmu-mir-384 mmu-mir-3971 mmu-mir-423 mmu-mir-425 mmu-mir-449a mmu-mir-449b mmu-mir-449c mmu-mir-488 mmu-mir-491
mmu-mir-5106 mmu-mir-5113 mmu-mir-5114 mmu-mir-5116 mmu-mir-5121 mmu-mir-5122 mmu-mir-5123 mmu-mir-5125 mmu-mir-5130 mmu-mir-5131 mmu-mir-5133 mmu-mir-5134 mmu-mir-546 mmu-mir-5617 mmu-mir-5618 mmu-mir-5619 mmu-mir-5621 mmu-mir-5622 mmu-mir-5623 mmu-mir-5625 mmu-mir-568 mmu-mir-6241 mmu-mir-6345 mmu-mir-6359 mmu-mir-6368
mmu-mir-6371 mmu-mir-6399 mmu-mir-6402 mmu-mir-6407 mmu-mir-6418 mmu-mir-6516 mmu-mir-652 mmu-mir-6540 mmu-mir-6541 mmu-mir-664 mmu-mir-671 mmu-mir-677 mmu-mir-678 mmu-mir-684-1 mmu-mir-686 mmu-mir-687 mmu-mir-688 mmu-mir-6897 mmu-mir-6898 mmu-mir-6899 mmu-mir-6900 mmu-mir-6901 mmu-mir-6902 mmu-mir-6904 mmu-mir-6905
mmu-mir-6907 mmu-mir-6908 mmu-mir-6910 mmu-mir-6911 mmu-mir-6912 mmu-mir-6913 mmu-mir-6921 mmu-mir-6922 mmu-mir-6925 mmu-mir-6928 mmu-mir-693 mmu-mir-6930 mmu-mir-6931 mmu-mir-6933 mmu-mir-6942 mmu-mir-6943 mmu-mir-6944 mmu-mir-6945 mmu-mir-6946 mmu-mir-6947 mmu-mir-6948 mmu-mir-6951 mmu-mir-6952 mmu-mir-6953 mmu-mir-6956
mmu-mir-6958 mmu-mir-6959 mmu-mir-6960 mmu-mir-6962 mmu-mir-6964 mmu-mir-6965 mmu-mir-6966 mmu-mir-6967-1 mmu-mir-6967-2 mmu-mir-6968 mmu-mir-697 mmu-mir-6973b mmu-mir-6975 mmu-mir-6979 mmu-mir-698 mmu-mir-6984 mmu-mir-6986 mmu-mir-6987 mmu-mir-6988 mmu-mir-6990 mmu-mir-6992 mmu-mir-6993 mmu-mir-6994 mmu-mir-6996 mmu-mir-6997
mmu-mir-6998 mmu-mir-7000 mmu-mir-7001 mmu-mir-7002 mmu-mir-7003 mmu-mir-7006 mmu-mir-7008 mmu-mir-7009 mmu-mir-7015 mmu-mir-7016 mmu-mir-7017 mmu-mir-7018 mmu-mir-7020 mmu-mir-7021 mmu-mir-7024 mmu-mir-7026 mmu-mir-7027 mmu-mir-7028 mmu-mir-7029 mmu-mir-7033 mmu-mir-7036a mmu-mir-7036b mmu-mir-7037 mmu-mir-7038 mmu-mir-7039
mmu-mir-704 mmu-mir-7041 mmu-mir-7042 mmu-mir-7045 mmu-mir-7046 mmu-mir-7048 mmu-mir-7049 mmu-mir-7051 mmu-mir-7052 mmu-mir-7053 mmu-mir-7054 mmu-mir-7059 mmu-mir-706 mmu-mir-7061 mmu-mir-7063 mmu-mir-7064 mmu-mir-7065 mmu-mir-7066 mmu-mir-7067 mmu-mir-7068 mmu-mir-7069 mmu-mir-707 mmu-mir-7070 mmu-mir-7071 mmu-mir-7073
mmu-mir-7075 mmu-mir-7079 mmu-mir-7081 mmu-mir-7082 mmu-mir-7084 mmu-mir-7089 mmu-mir-709 mmu-mir-7090 mmu-mir-7115 mmu-mir-7116 mmu-mir-7118 mmu-mir-7119 mmu-mir-719 mmu-mir-7219 mmu-mir-7225 mmu-mir-7226 mmu-mir-7236 mmu-mir-7237 mmu-mir-7238 mmu-mir-7243 mmu-mir-7578 mmu-mir-760 mmu-mir-761 mmu-mir-7646 mmu-mir-7647
mmu-mir-7648 mmu-mir-7650 mmu-mir-7651 mmu-mir-7652 mmu-mir-7653 mmu-mir-7654 mmu-mir-7660 mmu-mir-7661 mmu-mir-7662 mmu-mir-7663 mmu-mir-7665 mmu-mir-7669 mmu-mir-7670 mmu-mir-7672 mmu-mir-7674 mmu-mir-7675 mmu-mir-7677 mmu-mir-7679 mmu-mir-7682 mmu-mir-7a-1 mmu-mir-8092 mmu-mir-8093 mmu-mir-8094 mmu-mir-8097 mmu-mir-8098
mmu-mir-8101 mmu-mir-8102 mmu-mir-8104 mmu-mir-8106 mmu-mir-8112 mmu-mir-8114 mmu-mir-8118 mmu-mir-872 mmu-mir-873a mmu-mir-876 mmu-mir-877 mmu-mir-9-1 mmu-mir-9-2 mmu-mir-92a-1 mmu-mir-92b mmu-mir-93 mmu-mir-9769 mmu-mir-98
